# atp7a

Organism: Homo sapiens
Source: Harmonizome dataset GeneRIF Biological Term Annotations
Set type: biological term
Association: gene-biological term associations from literature-supported statements describing functions of genes
Measurement: association by literature curation

ATPase, Cu++ transporting, alpha polypeptide. This gene encodes a transmembrane protein that functions in copper transport across membranes. This protein is localized to the trans Golgi network, where it is predicted to supply copper to copper-dependent enzymes in the secretory pathway. It relocalizes to the plasma membrane under conditions of elevated extracellular copper, and functions in the efflux of copper from cells. Mutations in this gene are associated with Menkes disease, X-linked distal spinal muscular atrophy, and occipital horn syndrome. Alternatively-spliced transcript variants have been observed. [provided by RefSeq, Aug 2013] (NCBI Entrez Gene Database, 538)

Genes (12):
ANXA4, ATOX1, ATP7A, ATP7B, CLU, COMMD1, GLRX, MIR495, POU2F1, RARB, SEC61B, SLC31A1
